GO term: chromatin
Species: Macaca mulatta
Database: Gene Ontology annotations
Description: The ordered and organized complex of DNA, protein, and sometimes RNA, that forms the chromosome.
Identifier: GO:0000785
Parent terms: is a cellular anatomical structure; part of chromosome
Child terms with annotated genes: histone acetyltransferase complex (91); nucleosome (89); euchromatin (52); heterochromatin (85); perichromatin fibrils (5); nucleolar chromatin (1); Swi5-Sfr1 complex (3); HULC complex (4); Set3 complex (2); FACT complex (4); CENP-A containing chromatin (2); Rpd3L-Expanded complex (2); SWI/SNF superfamily-type complex (92); Sin3-type complex (12)
Aspect: cellular component
Evidence codes: IBA biological aspect of ancestor; IEA electronic annotation; ISS sequence or structural similarity

Genes annotated directly (5):
- AR (androgen receptor): is active in, IBA | located in, IEA; ISS
- HMGB1 (high mobility group box 1): located in, ISS
- HMGB2 (high mobility group box 2): located in, IEA; ISS
- POLR1A (RNA polymerase I subunit A): part of, IEA
- PPP1R10 (protein phosphatase 1 regulatory subunit 10): located in, IEA; ISS | is active in, IEA; IBA; ISS

Genes annotated directly: located in, IEA (240):
LOC700564, PAX6, STAT6, NHLH2, IPO4, RAD51AP1, ZBTB46, MCM2, STAT1, EBF4, HDAC1, LEMD2, RIF1, TAL1, NCOA3, RFX3, COPS5, SMARCD3, HMGN5, PCNA, CAPN2, WDR82, KLF1, UHRF1, DVL3,
RPA2, E2F1, HAT1, APTX, PCGF2, H1-3, HNRNPL, ORC3, TAF1, RAD21, BASP1, LOXL2, SLF2, CBX7, USP3, CHAF1B, SNAI2, MYOD1, NRIP1, PHOX2B, ANKRD17, CREB3L1, HMGN4, SMCR8, PBXIP1,
VRK1, BUD31, HPF1, TRPS1, THAP7, NR1H3, PLCB1, H1-6, NR0B2, FBH1, UBR5, ARID1A, CDK2AP1, SMARCC2, PPP4C, CEBPB, H1-2, AFF1, ZMYND8, DDX23, GATA3, SATB1, HLCS, SRPK1, DLX5,
SPRTN, HSF4, FER, PRMT5, PLK1, RXRA, CDK4, FAAP100, PINK1, NASP, CREB1, MECP2, RAD54L2, NFATC1, AKAP8L, ETV3, TGM2, ATF2, HMGA1, CHMP2A, KLF4, PHOX2A, SETD3, SFPQ, SMC3,
TAF5, HAND2, ZFX, POU4F1, IRF1, ZNF827, FANCF, ILK, MXD1, ZNF618, EME1, TIMELESS, KLHDC3, TIPIN, NR4A1, SF3B1, ZEB2, MBD3, SPIN4, SP1, NCOA1, AHCTF1, GATA4, DFFB, MTBP,
RARA, EGR1, FANK1, PAWR, RELB, SETD5, HMGA2, WAPL, KLF2, BAZ1B, ZNF385A, TAF4, DDX11, PPARD, FIZ1, NFATC2, HMGN3, H1-1, HNRNPK, ORC5, FANCC, PARP1, NFE2L2, RSF1, CHMP7,
KIF22, FANCB, FANCM, TRIM28, ASCL5, MACROH2A1, NUCKS1, MBD2, A0A5F8AIS5, MEF2A, TOX4, E2F4, LHX3, FANCL, CREBBP, RUNX3, A0A5F8AGQ0, MACROH2A2, IST1, FOXD3, RCC1, MAX, HTRA2, GATA5, SMAD3,
GABPA, MSH6, ORC2, STAT3, SLX4, XRCC1, FANCA, USF1, MYOCD, CASZ1, SMARCC1, CITED2, NR1D1, TBP, LDB1, HMGN1, RELA, UBR2, CAMTA2, H2AX, ISL1, RAD51, SPI1, CBX1, FAAP24,
H1-5, SRPK2, PRDM10, NEDD4, PLK2, FANCE, POGZ, BPTF, SDR16C5, SOX18, SMAD2, SUV39H2, NACC2, UPF1, RARG, ARRB1, SRF, CALCOCO1, CCAR2, THAP5, MIXL1, UBE2B, FOXH1, PARK7, H1-4,
EZH2, NIPBL, SIRT1, WDR43, KMT2E, HMGN2, HIF1A, POLE3, MAEL, SMAD4, FAM120A, H1-0, HIF3A, PPP4R3B, WBP2

Genes annotated directly: is active in, IEA (42):
- ARK2N (arkadia (RNF111) N-terminal like PKA signaling regulator 2N)
- ARMC5 (armadillo repeat containing 5)
- ARX (aristaless related homeobox)
- AURKB (aurora kinase B)
- CTPS1 (CTP synthase 1)
- EP300 (E1A binding protein p300)
- FIGNL1 (fidgetin like 1)
- HDAC3 (histone deacetylase 3)
- HLTF (helicase like transcription factor)
- INTS6 (integrator complex subunit 6)
- INTS8 (integrator complex subunit 8)
- IRF2 (interferon regulatory factor 2)
- IRF3 (interferon regulatory factor 3)
- IRF7 (interferon regulatory factor 7)
- JAK2 (Janus kinase 2)
- JUN (Jun proto-oncogene, AP-1 transcription factor subunit)
- KAT5 (lysine acetyltransferase 5)
- KMT5A (lysine methyltransferase 5A)
- MLXIPL (MLX interacting protein like)
- MORC3 (MORC family CW-type zinc finger 3)
- MPHOSPH8 (M-phase phosphoprotein 8)
- MSL2 (MSL complex subunit 2)
- MYC (MYC proto-oncogene, bHLH transcription factor)
- NELFE (negative elongation factor complex member E)
- NFKB1 (nuclear factor kappa B subunit 1)
- NMNAT1 (nicotinamide nucleotide adenylyltransferase 1)
- PDX1 (pancreatic and duodenal homeobox 1)
- PPHLN1 (periphilin 1)
- PPP2R1A (protein phosphatase 2 scaffold subunit Aalpha)
- PRKAA1 (protein kinase AMP-activated catalytic subunit alpha 1)
- PRKDC (protein kinase, DNA-activated, catalytic subunit)
- RHNO1 (RAD9-HUS1-RAD1 interacting nuclear orphan 1)
- SIRT6 (sirtuin 6)
- SMAD1 (SMAD family member 1)
- SUV39H1 (SUV39H1 histone lysine methyltransferase)
- TASOR2 (transcription activation suppressor family member 2)
- TLE3 (TLE family member 3, transcriptional corepressor)
- TNRC18 (trinucleotide repeat containing 18)
- VDR (vitamin D receptor)
- ZNF143 (zinc finger protein 143)
- ZNF76 (zinc finger protein 76)
- ZNF800 (zinc finger protein 800)

Genes annotated directly: is active in, IBA (111):
- TBX10 (T-box transcription factor 10)
- TSPY2 (testis-specific Y-encoded protein 2)
- CBX6 (chromobox 6)
- KDM5A (lysine demethylase 5A)
- BAZ2B (bromodomain adjacent to zinc finger domain 2B)
- MBTPS2 (membrane bound transcription factor peptidase, site 2)
- SIN3A (SIN3 transcription regulator family member A)
- SCML1 (Scm polycomb group protein like 1)
- HNRNPDL (heterogeneous nuclear ribonucleoprotein D like)
- A0A1D5R8H9
- TBX20 (T-box transcription factor 20)
- JMJD1C (jumonji domain containing 1C)
- NSD3 (nuclear receptor binding SET domain protein 3)
- RBL1 (RB transcriptional corepressor like 1)
- NR6A1 (nuclear receptor subfamily 6 group A member 1)
- TSPYL2 (TSPY like 2)
- KDM3A (lysine demethylase 3A)
- KDM4D (lysine demethylase 4D)
- ESRRB (estrogen related receptor beta)
- NR3C2 (nuclear receptor subfamily 3 group C member 2)
- RB1 (RB transcriptional corepressor 1)
- TBX3 (T-box transcription factor 3)
- BEND2 (BEN domain containing 2)
- TBX22 (T-box transcription factor 22)
- KAT6B (lysine acetyltransferase 6B)
- UXT (ubiquitously expressed prefoldin like chaperone)
- FAM111B (FAM111 trypsin like peptidase B)
- TCF7 (transcription factor 7)
- COX14 (cytochrome c oxidase assembly factor COX14)
- KDM5C (lysine demethylase 5C)
- CHD5 (chromodomain helicase DNA binding protein 5)
- TBX4 (T-box transcription factor 4)
- TBX5 (T-box transcription factor 5)
- TSPYL4 (TSPY like 4)
- CHD3 (chromodomain helicase DNA binding protein 3)
- ESRRG (estrogen related receptor gamma)
- CHD7 (chromodomain helicase DNA binding protein 7)
- EHMT1 (euchromatic histone lysine methyltransferase 1)
- TBX2 (T-box transcription factor 2)
- PHF10 (PHD finger protein 10)
- ZMIZ2 (zinc finger MIZ-type containing 2)
- CHD8 (chromodomain helicase DNA binding protein 8)
- EOMES (eomesodermin)
- SET (SET nuclear proto-oncogene)
- AKIRIN2 (akirin 2)
- HNRNPD (heterogeneous nuclear ribonucleoprotein D)
- A0A1D5QI20
- NAP1L3 (nucleosome assembly protein 1 like 3)
- BRDT (bromodomain testis associated)
- TCF7L1 (transcription factor 7 like 1)
- MGA (MAX dimerization protein MGA)
- CHD2 (chromodomain helicase DNA binding protein 2)
- ZFP42 (ZFP42 zinc finger protein)
- LOC706480
- NAP1L4 (nucleosome assembly protein 1 like 4)
- SMC2 (structural maintenance of chromosomes 2)
- BRD4 (bromodomain containing 4)
- KDM4B (lysine demethylase 4B)
- RBL2 (RB transcriptional corepressor like 2)
- A0A1D5RGZ7
- ESR2 (estrogen receptor 2)
- RAD17 (RAD17 checkpoint clamp loader component)
- TBX18 (T-box transcription factor 18)
- HNRNPAB (heterogeneous nuclear ribonucleoprotein A/B)
- F7FBW6
- CHD6 (chromodomain helicase DNA binding protein 6)
- NR3C1 (nuclear receptor subfamily 3 group C member 1)
- SIN3B (SIN3 transcription regulator family member B)
- TRIM66 (tripartite motif containing 66)
- KDM4A (lysine demethylase 4A)
- TRIM24 (tripartite motif containing 24)
- TP73 (tumor protein p73)
- ALKBH7 (alkB homolog 7)
- NAP1L1 (nucleosome assembly protein 1 like 1)
- SMARCAD1 (SWI/SNF-related, matrix-associated actin-dependent regulator of chromatin, subfamily a, containing DEAD/H box 1)
- NSD1 (nuclear receptor binding SET domain protein 1)
- TSPYL6 (TSPY like 6)
- TRIM33 (tripartite motif containing 33)
- TARDBP (TAR DNA binding protein)
- TBX19 (T-box transcription factor 19)
- KDM5B (lysine demethylase 5B)
- NR1I3 (nuclear receptor subfamily 1 group I member 3)
- NR1I2 (nuclear receptor subfamily 1 group I member 2)
- PIAS2 (protein inhibitor of activated STAT 2)
- PIAS4 (protein inhibitor of activated STAT 4)
- HR (HR lysine demethylase and nuclear receptor corepressor)
- PRR3 (proline rich 3)
- TBX21 (T-box transcription factor 21)
- F7FNY0
- TSPYL5 (TSPY like 5)
- DPPA3 (developmental pluripotency associated 3)
- ZMIZ1 (zinc finger MIZ-type containing 1)
- AKIRIN1 (akirin 1)
- KAT6A (lysine acetyltransferase 6A)
- TBR1 (T-box brain transcription factor 1)
- MIS18A (MIS18 kinetochore protein A)
- KDM3B (lysine demethylase 3B)
- TBX1 (T-box transcription factor 1)
- ESRRA (estrogen related receptor alpha)
- KDM5D (lysine demethylase 5D)
- VRTN (vertebrae development associated)
- A0A5F7ZXV8
- NSD2 (nuclear receptor binding SET domain protein 2)
- CHD1 (chromodomain helicase DNA binding protein 1)
- PIAS1 (protein inhibitor of activated STAT 1)
- KAT7 (lysine acetyltransferase 7)
- TSPYL1 (TSPY like 1)
- SMARCA5 (SWI/SNF related, matrix associated, actin dependent regulator of chromatin, subfamily a, member 5)
- NAP1L2 (nucleosome assembly protein 1 like 2)
- LEF1 (lymphoid enhancer binding factor 1)
- JARID2 (jumonji and AT-rich interaction domain containing 2)

Genes annotated directly: is active in, IBA | located in, IEA (36):
ASF1A, ASF1B, CBX8, CDCA5, CHAF1A, CHD4, DFFA, DSCC1, EHMT2, ESCO1, ESCO2, ESR1, FAM111A, FAM47E, HIRA, MEN1, NCOR1, NCOR2, OBI1, OIP5, PARPBP, PDS5A, PDS5B, SIRT7, SMARCA1,
SMARCA2, SMARCA4, STAG1, TBX6, TBXT, TCF12, TCF3, TCF7L2, TP53, TP63, YY1

Genes annotated directly: located in, IEA | is active in, IBA (6):
- KDM1A (lysine demethylase 1A)
- KDM4C (lysine demethylase 4C)
- MAU2 (MAU2 sister chromatid cohesion factor)
- STAG2 (STAG2 cohesin complex component)
- STAG3 (STAG3 cohesin complex component)
- TCF4 (transcription factor 4)

Genes annotated directly: is active in, IBA; IEA (4):
BRD2, BRD3, GLYR1, PGR

Further genes annotated to more specific terms (285):
BCL11B, MAP3K7, LRWD1, TADA1, ANP32E, ACTR5, DR1, AFF4, MSL3, G2E3, ACTBL2, BCL7B, H2BC18, ZC3H8, POLE4, JADE3, RNF20, TNP2, H2BC11, H2BC17, H2AC12, HP1BP3, DPF1, YEATS2, NCAPD3,
BRD9, DNMT1, TRRAP, ALKBH1, TCP1, BCL11A, H2BC10, PELP1, EXOSC10, BRD1, TCF23, H2AC14, H2AC25, BEND3, SUDS3, IRF4, ING2, NOP53, TAF9, TAF9B, F6PS34, SRCAP, KANSL3, EPC2, USP22,
WDR76, DPF3, PADI2, SFR1, HCFC1, SPHK2, MTA3, H2BC1, EXOSC4, F7B436, SALL1, H3-3B, LOC115945174, SUPT20H, NFRKB, DEK, SMARCD2, CTNNB1, SINHCAF, CECR2, RUVBL2, TAF10, H2AC7, ACTL8, SLF1,
EXOSC5, TONSL, ERCC6, DMAP1, RBBP7, UBA1, UCHL5, ICE1, CHRAC1, YEATS4, MBIP, DDX21, H2BC5, MBTD1, CENPB, SUPT16H, A0A5F7ZRK6, INO80E, EP400, SKIC8, CFDP1, KANSL1L, A0A5F7Z9X7, UBE2A, LOC714001,
BCL7A, PHF20, H2BC9, PHF12, LOC710748, KMT5C, ZBTB18, SGF29, H2AC1, ENY2, CPSF6, H2AC13, SUPT7L, LUZP1, ASB7, ACTE1, CDK2AP2, BAZ1A, BRPF1, H2BW1C, H2AJ, SSRP1, SUZ12, RNF2, ACTL6B,
PHF20L1, TAF12, A0A1D5QCD4, TAF2, TFPT, H2BC14, RBBP4, ID2, LOC100429227, MORC2, SKIC3, H2BC26, CBX2, ACTR8, H1-8, FLYWCH1, TADA2B, H1-10, INO80, DNMT3L, KAT14, BICRAL, ATRX, ZNHIT1, POU4F2,
H2BK1, BRMS1, LOC114669758, PRM1, OGT, CENPC, LOC115945177, MRGBP, ELL, PBRM1, HELLS, SNAI1, SMARCB1, RUVBL1, KAT2A, ACTL6A, H2BC12, PHC1, H3Y1, SMARCD1, MCRS1, EPC1, SUPT3H, RING1, COMMD3,
H2AC21, JADE2, LOC695847, EXOSC3, SS18, DNMT3A, H3-4, SMARCE1, H2AZ1, H2AB3, DHX9, H2AC6, A0A5F7ZQX1, TAF6, ATXN7L3, BACC1, SALL4, H2BC15, VPS72, F6WB02, H2AC20, SAP130, CNOT12, ZNF512, TNP1,
H2AC16, GATAD2B, CENPA, TASOR, A0A5F8A8A4, AK6, KANSL1, RNF40, JADE1, TOP2B, BRD8, ARID1B, INCENP, MSL1, ING1, CTR9, SS18L1, HDAC2, SHPRH, MEAF6, LOC701962, WDR5, ING3, EED, ICE2,
H2AC8, GATAD2A, BRMS1L, TADA3, TADA2A, BICRA, CBX3, H2AZ2, LOC700393, NR1H4, LOC705671, MYBBP1A, F7C6W4, RRP8, MTA1, A0A5F8AB41, NUFIP1, SETD1A, ARID2, ING5, TRNP1, KAT2B, TAF5L, FNBP1L, INO80B,
ING4, BRPF3, LOC693887, KANSL2, BAZ2A, ACTB, INO80C, BCL7C, HMGXB4, INO80D, G7N316, IKZF1, H2BW1, KAT8, MMS22L, UHRF2, ACTG1, MORF4L2, BCAS3, LOC115945175, POLR2A, TAF7, F7AVA3, ZZZ3, TAF6L,
LOC693939, ANAPC7, FOXC1, LOC697938, MORF4L1, ACTR6, CBX5, HIST2H3A, MTA2, KDM1B
